# pseudopseudohypoparathyroidism

Organism: Danio rerio
Source: Alliance of Genome Resources disease annotations
Evidence codes: IEA electronic annotation

A pseudohypoparathyroidism characterized by a lack of resistance to parathyroid hormone or other hormones along with the constellation of clinical features referred to as Albright hereditary osteodystrophy and that has material basis in a mutation resulting in loss of function of the Gs-alpha isoform of the GNAS gene on the paternal allele. This results in expression of the Gs-alpha protein only from the maternal allele.

Associated genes (1):
- gnas (GNAS complex locus): implicated via orthology, IEA based on GNAS (Hsa), Gnas (Mmu)

Identifier: DOID:4183
Synonyms: Albright Hereditary Osteodystrophy without Multiple Hormone Resistance; normocalcemic pseudohypoparathyroidism; PPHP; Pseudopseudo Hypoparathyroidism; pseudo pseudohypoparathyroidism
Parent terms: is a pseudohypoparathyroidism
